Organism: Homo sapiens
Source: Harmonizome dataset Pathway Commons Protein-Protein Interactions
Set type: interacting protein
Association: protein-protein associations from low-throughput or high-throughput protein-protein interaction data
Measurement: association by data aggregation

Genes (3):
TNR, SPN, MUC1

Gene list: SIGLEC1
sialic acid binding Ig-like lectin 1, sialoadhesin. This gene encodes a member of the immunoglobulin superfamily. The encoded protein is a lectin-like adhesion molecule that binds glycoconjugate ligands on cell surfaces in a sialic acid-dependent manner. It is a type I transmembrane protein expressed only by a subpopulation of macrophages and is involved in mediating cell-cell interactions. Alternative splicing produces a transcript variant encoding an isoform that is soluble rather than membrane-bound; however, the full-length nature of this variant has not been determined. [provided by RefSeq, Jul 2008] (NCBI Entrez Gene Database, 6614)
Link: http://www.ncbi.nlm.nih.gov/gene/6614
